Organism: Homo sapiens
Source: Enrichr library Azimuth 2023
Set type: marker genes of a cell type
Resource: https://azimuth.hubmapconsortium.org/

Genes (9):
- MYB (MYB proto-oncogene, transcription factor)
- EGFL7 (EGF like domain multiple 7)
- CYTL1 (cytokine like 1)
- LAPTM4B (lysosomal protein transmembrane 4 beta)
- AVP (arginine vasopressin)
- SMIM24 (small integral membrane protein 24)
- CD34 (CD34 molecule)
- GATA2 (GATA binding protein 2)
- PRSS57 (serine protease 57)

Set: PBMC-L2-Hematopoietic Stem And Progenitor Cell
